hereditary spastic paraplegia 93
Homo sapiens, Alliance of Genome Resources disease annotations

A hereditary spastic paraplegia that has material basis in homozygous or compound heterozygous mutation in the NFU1 gene on chromosome 2p13.

Identifier: DOID:0070645
Synonyms: autosomal recessive spastic paraplegia 93; SPG93
Parent terms: is a autosomal recessive disease; is a hereditary spastic paraplegia
Evidence codes: IAGP association of genotype and phenotype

Associated genes (1):
- NFU1 (NFU1 iron-sulfur cluster scaffold): implicated, IAGP
